Set: Human mastadenovirus A pol
Species: Homo sapiens
Database: Enrichr library Virus-Host PPI P-HIPSTer 2020
Set type: human proteins that interact, or are predicted to interact, with a virus or viral protein
Resource: http://phipster.org/

Genes (23):
- TRIB3 (tribbles pseudokinase 3)
- TP53 (tumor protein p53)
- ELAVL1 (ELAV like RNA binding protein 1)
- CDK2 (cyclin dependent kinase 2)
- NME2P1 (NME2 pseudogene 1)
- EEF1G (eukaryotic translation elongation factor 1 gamma)
- TBP (TATA-box binding protein)
- EP300 (EP300 lysine acetyltransferase)
- SRSF1 (serine and arginine rich splicing factor 1)
- BRCA1 (BRCA1 DNA repair associated)
- VCAM1 (vascular cell adhesion molecule 1)
- SRPK2 (SRSF protein kinase 2)
- SUMO1 (small ubiquitin like modifier 1)
- YWHAZ (tyrosine 3-monooxygenase/tryptophan 5-monooxygenase activation protein zeta)
- GRB2 (growth factor receptor bound protein 2)
- FN1 (fibronectin 1)
- SUMO2 (small ubiquitin like modifier 2)
- TERF1 (telomeric repeat binding factor 1)
- VARS1 (valyl-tRNA synthetase 1)
- TERF2 (telomeric repeat binding factor 2)
- NME8 (NME/NM23 family member 8)
- BAG3 (BAG cochaperone 3)
- YWHAG (tyrosine 3-monooxygenase/tryptophan 5-monooxygenase activation protein gamma)
